# lipid transport

Organism: Saccharomyces cerevisiae S288C
Source: Gene Ontology annotations
Aspect: biological process
Evidence codes: IBA biological aspect of ancestor; IEA electronic annotation

The directed movement of lipids into, out of or within a cell, or between cells, by means of some agent such as a transporter or pore. Lipids are compounds soluble in an organic solvent but not, or sparingly, in an aqueous solvent.

Genes annotated directly (2):
- LAM1 (Lam1p): involved in, IBA
- SIP3 (Sip3p): involved in, IBA

Genes annotated directly: involved in, IEA (4):
- MDM34 (ERMES complex subunit MDM34)
- MDM12 (ERMES complex subunit MDM12)
- NVJ2 (Nvj2p)
- MMM1 (ERMES complex subunit MMM1)

Further genes annotated to more specific terms (84):
- RSB1 (phospholipid-translocating ATPase RSB1)
- PEX11 (Pex11p)
- STE20 (mitogen-activated protein kinase kinase kinase kinase STE20)
- TCB1 (tricalbin)
- CLA4 (serine/threonine protein kinase CLA4)
- IST2 (Ist2p)
- BOI2 (Boi2p)
- FPK1 (serine/threonine protein kinase FPK1)
- CSR1 (Csr1p)
- VPS13 (membrane morphogenesis protein VPS13)
- LAM6 (Lam6p)
- OSH6 (oxysterol-binding protein OSH6)
- KIN82 (putative serine/threonine protein kinase KIN82)
- LAM5 (Lam5p)
- ANY1 (Any1p)
- SEC14 (phosphatidylinositol/phosphatidylcholine transfer protein SEC14)
- PXA1 (ATP-binding cassette long-chain fatty acid transporter PXA1)
- MDM35 (Mdm35p)
- DMO1 (Dmo1p)
- EMC5 (Emc5p)
- NCR1 (sphingolipid transporter)
- ATG9 (autophagy protein ATG9)
- FAT3 (Fat3p)
- YDR222W (uncharacterized protein)
- DET1 (acid phosphatase DET1)
- ARV1 (sterol homeostasis protein ARV1)
- AUS1 (ATP-binding cassette sterol transporter AUS1)
- LAM4 (Lam4p)
- UPS1 (Ups1p)
- MDM10 (Mdm10p)
- UPS2 (Ups2p)
- DNF2 (aminophospholipid-translocating P4-type ATPase DNF2)
- EMC6 (Emc6p)
- OSH2 (oxysterol-binding protein related protein OSH2)
- YAT1 (carnitine O-acetyltransferase YAT1)
- SAM37 (SAM complex subunit SAM37)
- UPS3 (Ups3p)
- EMC4 (chaperone EMC4)
- SVF1 (Svf1p)
- YAT2 (carnitine O-acetyltransferase YAT2)
- PRY3 (Pry3p)
- YSP2 (Ysp2p)
- EMC1 (Emc1p)
- CDC50 (aminophospholipid translocase regulatory protein CDC50)
- FAA4 (long-chain fatty acid-CoA ligase FAA4)
- PDR16 (phosphatidylinositol transporter)
- OSH3 (oxysterol-binding protein related protein OSH3)
- PRY2 (sterol-binding protein)
- PXA2 (ATP-binding cassette long-chain fatty acid transporter PXA2)
- KES1 (oxysterol-binding protein KES1)
- LEM3 (Lem3p)
- PRY1 (sterol-binding protein)
- NEO1 (aminophospholipid-translocating P4-type ATPase NEO1)
- DRS2 (aminophospholipid-translocating P4-type ATPase DRS2)
- HES1 (oxysterol-binding protein related protein HES1)
- FAA1 (long-chain fatty acid-CoA ligase FAA1)
- PDR17 (phosphatidylinositol transporter)
- LAF1 (Laf1p)
- YNR048W (putative aminophospholipid translocase regulatory protein)
- TCB2 (tricalbin)
- TCB3 (Tcb3p)
- PDR11 (ATP-binding cassette multidrug transporter PDR11)
- CSF1 (Csf1p)
- FAT1 (long-chain fatty acid transporter FAT1)
- SFH5 (Sfh5p)
- YKL091C (phosphatidylinositol/phosphatidylcholine-binding protein)
- BOI1 (Boi1p)
- YLR225C (uncharacterized protein)
- EMC3 (ER membrane complex subunit EMC3)
- DAN1 (Dan1p)
- AIM25 (Aim25p)
- SWH1 (oxysterol-binding protein related protein SWH1)
- NPC2 (sterol transporter)
- PSD2 (phosphatidylserine decarboxylase 2)
- DNF1 (aminophospholipid-translocating P4-type ATPase DNF1)
- SKM1 (putative serine/threonine protein kinase SKM1)
- POR1 (porin POR1)
- CAT2 (carnitine O-acetyltransferase CAT2)
- FAA2 (medium-chain fatty acid-CoA ligase FAA2)
- EMC2 (Emc2p)
- DNF3 (aminophospholipid-translocating P4-type ATPase DNF3)
- ATG2 (Atg2p)
- OSH7 (oxysterol-binding protein related protein OSH7)
- RFT1 (glycolipid translocation protein)

Identifier: GO:0006869
Parent terms: is a transport; part of lipid localization
Child terms with annotated genes: fatty acid transport (15); phospholipid transport (43); sterol transport (28); intracellular lipid transport (23); lipid translocation (18); ceramide transport (11); glycolipid transport (1); intermembrane lipid transfer (23); lipid import into cell (3); sphingoid long-chain base transport (3)
